# transition metal ion binding (GO:0046914)

Organism: Homo sapiens
Source: miEAA, GO Annotations indirect mature

microRNAs (16):
hsa-miR-335-5p, hsa-miR-376c-3p, hsa-miR-4773, hsa-miR-4789-3p, hsa-miR-548ac, hsa-miR-548ae-3p, hsa-miR-548ah-3p, hsa-miR-548aj-3p, hsa-miR-548am-3p, hsa-miR-548aq-3p, hsa-miR-548bb-3p, hsa-miR-548d-3p, hsa-miR-548h-3p, hsa-miR-548j-3p, hsa-miR-548x-3p, hsa-miR-548z
